Organism: Homo sapiens
Source: miEAA, GO Annotations indirect mature

microRNAs (4):
- hsa-miR-122-5p
- hsa-miR-335-5p
- hsa-miR-647
- hsa-miR-877-3p

microRNA set: T-tubule organization (GO:0033292)
